Organism: Homo sapiens
Source: Rat Genome Database disease ontology annotations
Evidence codes: EXP inferred from experiment; IAGP association of genotype and phenotype; IDA direct assay; IEP expression pattern; IMP mutant phenotype; ISO sequence orthology

Genes annotated directly (505):
- AASS: EXP from CTD PMID:25231249
- ABCB1: EXP from CTD PMID:20623750; ISO from CTD PMID:26134275 | severity, ISO PMID:26134275 | susceptibility, IAGP PMID:27296832
- ABCB11: severity, IAGP PMID:27293027
- ABCC1: EXP from CTD PMID:18466103
- ABCC2: EXP from CTD PMID:18381794; IEP PMID:25196354 | susceptibility, IAGP PMID:17241877
- ABI1: EXP from CTD PMID:25231249
- ACE: ISO PMID:25143335
- ACOX3: EXP from CTD PMID:25231249
- ACSL1: EXP from CTD PMID:25231249
- ACTB: EXP from CTD PMID:25231249; ISO PMID:22563491
- ACTN4 (actinin alpha 4): EXP from CTD PMID:25231249
- ACTR3: EXP from CTD PMID:25231249
- ADA: ISO PMID:21161045
- ADAM8 (ADAM metallopeptidase domain 8): EXP from CTD PMID:24646716
- ADIPOQ: EXP from CTD PMID:20709802
- ADIPOR2: severity, ISO PMID:23838384
- ADORA2B: EXP from CTD PMID:35292334
- AGT: EXP from CTD PMID:29499335
- AHR (aryl hydrocarbon receptor): EXP from CTD PMID:21890736; ISO PMID:28959666
- AIFM1: EXP from CTD PMID:25743375
- AK4: ISO PMID:16538043
- AKR1A1: EXP from CTD PMID:32805337; ISO PMID:29763686
- ALB: EXP from CTD PMID:18779383 | treatment, ISO PMID:27567545
- ALDH1L2: EXP from CTD PMID:25231249
- ALDH2: ISO PMID:21138988 | severity, ISO PMID:30121625 | susceptibility, ISO PMID:24492981
- ALDH9A1: EXP from CTD PMID:25231249
- ALDOB: EXP from CTD PMID:16115720
- AMBP (alpha-1-microglobulin/bikunin precursor): EXP from CTD PMID:18779383
- ANXA2: EXP from CTD PMID:25226513
- ANXA6: EXP from CTD PMID:25231249
- APOA1: EXP from CTD PMID:16099942
- APOE (apolipoprotein E): EXP from CTD PMID:16099942
- APOH: EXP from CTD PMID:16099942; ISO PMID:23288050
- ARG1: EXP from CTD PMID:22872058
- ARNT: EXP from CTD PMID:20935161
- ATG5: EXP from CTD PMID:22491424
- ATG7: EXP from CTD PMID:40578406
- ATOH8: EXP from CTD PMID:25226513
- ATP6V1D: EXP from CTD PMID:25226513
- AVP: IAGP PMID:28462386
- BAD (BCL2 associated agonist of cell death): treatment, ISO PMID:25447754
- BAX: EXP from CTD PMID:17906064
- BDH1: EXP from CTD PMID:25226513
- BDKRB2 (bradykinin receptor B2): EXP from CTD PMID:30685357
- BLVRB: EXP from CTD PMID:25231249
- BMAL1: EXP from CTD PMID:36602574
- BPNT1: EXP from CTD PMID:25231249
- BRD4 (bromodomain containing 4): EXP from CTD PMID:25231249
- BTD: EXP from CTD PMID:15469856
- C3 (complement C3): EXP from CTD PMID:16099942
- CA3: EXP from CTD PMID:25231249
- CABP1: ISO PMID:21138988
- CADPS2: EXP from CTD PMID:26881866
- CANX: EXP from CTD PMID:25231249
- CAP1: EXP from CTD PMID:25231249
- CASP3: treatment, ISO PMID:30926569
- CASP8: treatment, ISO PMID:25447754; ISO PMID:30926569
- CASP9: treatment, ISO PMID:30926569
- CAST: ISO PMID:16871587
- CAT: EXP from CTD PMID:20623750; ISO PMID:21138988
- CCDC80: EXP from CTD PMID:25226513
- CCL2: EXP from CTD PMID:20623750 | treatment, ISO PMID:21813474; ISO PMID:30663942
- CCR2: EXP from CTD PMID:20623750
- CCR5: susceptibility, ISO PMID:24770590
- CCT3: EXP from CTD PMID:25231249
- CCT5: EXP from CTD PMID:25231249
- CDC25B: EXP from CTD PMID:25226513
- CDS1: EXP from CTD PMID:25226513
- CELA1: EXP from CTD PMID:25226513
- CFAP20: EXP from CTD PMID:25231249
- CFH (complement factor H): EXP from CTD PMID:25231249
- CHRM3: EXP from CTD PMID:20197374
- CKB: EXP from CTD PMID:25231249
- CLU: EXP from CTD PMID:20623750
- COL14A1: EXP from CTD PMID:25226513
- COL3A1 (collagen type III alpha 1 chain): EXP from CTD PMID:16679477
- COMT: ISO PMID:21138988
- COQ9: EXP from CTD PMID:25231249
- CP: EXP from CTD PMID:25226513
- CPB2: ISO PMID:19386599
- CPS1: EXP from CTD PMID:25231249
- CPT1A: ISO PMID:28959666
- CRP: EXP from CTD PMID:25231249
- CSF3: EXP from CTD PMID:20005281
- CTNNB1: EXP from CTD PMID:19679878
- CTSE: EXP from CTD PMID:25226513
- CXCL1: EXP from CTD PMID:16118408
- CXCL10: EXP from CTD PMID:11739529
- CXCL14: EXP from CTD PMID:38614205
- CYP1A1: EXP from CTD PMID:33814510
- CYP1A2 (cytochrome P450 family 1 subfamily A member 2): EXP from CTD PMID:28762043
- CYP1B1: EXP from CTD PMID:33814510
- CYP27B1: ISO PMID:26476181
- CYP2A6: EXP from CTD PMID:21741958; ISO from CTD PMID:23628428
- CYP2B6: EXP from CTD PMID:28762043
- CYP2C18: ISO from CTD PMID:25226513
- CYP2C19 (cytochrome P450 family 2 subfamily C member 19): EXP from CTD PMID:12963435
- CYP2C9: EXP from CTD PMID:14971821
- CYP2D6: IAGP PMID:27490558
- CYP2E1: EXP from CTD PMID:12668988; IAGP PMID:27490558; IMP PMID:29404441; 2 more | treatment, ISO PMID:27960551
- CYP3A4: EXP from CTD PMID:28762043
- CYP8B1: EXP from CTD PMID:25448281
- DBT: EXP from CTD PMID:25231249
- DDB1: EXP from CTD PMID:25231249
- DGAT2: EXP from CTD PMID:17984051
- DHFR: EXP from CTD PMID:19648163
- DHRS7: EXP from CTD PMID:25226513
- DLAT: EXP from CTD PMID:25231249
- DNAJB9: EXP from CTD PMID:26881866
- DNAJC12: EXP from CTD PMID:26881866
- DSC2: EXP from CTD PMID:25226513
- E2F1 (E2F transcription factor 1): EXP from CTD PMID:30515189
- ECHDC1: EXP from CTD PMID:25226513
- ECHS1: EXP from CTD PMID:25231249
- EDEM1: EXP from CTD PMID:25226513
- EIF2AK1: EXP from CTD PMID:25411909
- EIF4EBP2: EXP from CTD PMID:25231249
- ENDOG: ISO PMID:22509279
- ENG (endoglin): ISO PMID:21146604
- ENO1 (enolase 1): EXP from CTD PMID:16099942
- ENPP2: ISO PMID:17850827
- EPHX1: EXP from CTD PMID:25226513
- ERLEC1 (endoplasmic reticulum lectin 1): EXP from CTD PMID:26881866
- ERN1: EXP from CTD PMID:30538632
- F13A1: ISO PMID:22019897
- F2RL3: EXP from CTD PMID:20974703
- F3 (coagulation factor III, tissue factor): EXP from CTD PMID:22407844
- FADD: treatment, ISO PMID:25447754; ISO PMID:26062544
- FADS1: EXP from CTD PMID:25226513
- FADS2: EXP from CTD PMID:25226513
- FAS: ISO PMID:16831245
- FASN: EXP from CTD PMID:25226513
- FCMR: EXP from CTD PMID:25226513
- FGA: EXP from CTD PMID:20974703
- FGF21: severity, ISO PMID:29883717
- FLT1 (fms related receptor tyrosine kinase 1): EXP from CTD PMID:21135413
- FMO3: EXP from CTD PMID:24973094
- FTL: ISO from CTD PMID:25231249
- G6PC1: ISO PMID:28189721
- G6PD (glucose-6-phosphate dehydrogenase): treatment, ISO PMID:21864513
- GADD45A: EXP from CTD PMID:20623750
- GANAB: EXP from CTD PMID:25231249
- GC: EXP from CTD PMID:16099942
- GCLC: EXP from CTD PMID:19481141; ISO PMID:17573345
- GCLM: EXP from CTD PMID:25231249
- GDA: EXP from CTD PMID:25231249
- GDI1: EXP from CTD PMID:25231249
- GFER: treatment, IDA PMID:22033404; ISO PMID:15968720
- GGH: EXP from CTD PMID:21219404
- GGT1: ISO PMID:10934156
- GHRL: EXP from CTD PMID:34151639
- GLUD1: EXP from CTD PMID:33483742
- GOT1 (glutamic-oxaloacetic transaminase 1): EXP from CTD PMID:25226513
- GPD1: EXP from CTD PMID:25231249
- GPT (glutamic--pyruvic transaminase): EXP from CTD PMID:145039; ISO PMID:19085960 | treatment, ISO PMID:21772750; ISO PMID:27293452; ISO PMID:28487901
- GPT2: ISO PMID:19085960
- GRK4: EXP from CTD PMID:25231249
- GSN: EXP from CTD PMID:16099942
- GSR: EXP from CTD PMID:25226513; ISO PMID:23554813 | treatment, ISO PMID:24154663
- GSTA1: EXP from CTD PMID:28412881
- GSTA4: EXP from CTD PMID:25231249
- GSTM1: EXP from CTD PMID:17465707; IAGP PMID:25501156; IAGP PMID:29523098; 1 more
- GSTM2: EXP from CTD PMID:20623750
- GSTM3: EXP from CTD PMID:25743375
- GSTM4: EXP from CTD PMID:25226513
- GSTO1: EXP from CTD PMID:25231249
- GSTP1: EXP from CTD PMID:20623750
- GSTT1: EXP from CTD PMID:18397238
- GULOP: ISO from CTD PMID:25226513
- H19: EXP from CTD PMID:30515189
- H2AX: treatment, ISO PMID:23265463
- HACL1: EXP from CTD PMID:26881866
- HADHA: EXP from CTD PMID:25226513
- HAMP: ISO PMID:24373749
- HAO2: EXP from CTD PMID:25226513
- HAVCR1: EXP from CTD PMID:20623750
- HBA1: ISO from CTD PMID:25226513
- HBB (hemoglobin subunit beta): IDA PMID:34350479
- HLA-A: EXP from CTD PMID:21570397
- HLA-B: EXP from CTD PMID:19483685
- HLA-DQA1: susceptibility, IAGP PMID:12359646; IAGP PMID:20639878
- HLA-DQB1: EXP from CTD PMID:21570397; IAGP PMID:26959717 | susceptibility, IAGP PMID:25250564
- HLA-DRB1: EXP from CTD PMID:21570397
- HMGB1: EXP from CTD PMID:19783637 | treatment, ISO PMID:29091898
- HMOX1: EXP from CTD PMID:18227147 | treatment, ISO PMID:22886620; ISO PMID:29091898
- HPD: EXP from CTD PMID:16099942
- HPRT1: EXP from CTD PMID:25231249
- HPX: EXP from CTD PMID:16099942
- HRH2: EXP from CTD PMID:22926047
- HSPA5: EXP from CTD PMID:25231249
- HSPA8 (heat shock protein family A (Hsp70) member 8): ISO PMID:12376827
- ICAM1: treatment, ISO PMID:29091898
- IDH2: severity, ISO PMID:31121248
- IDO2: EXP from CTD PMID:32289347
- IFNA2: EXP from CTD PMID:1670585
- IFNG: EXP from CTD PMID:12153990; ISO PMID:30013034
- IGF1: EXP from CTD PMID:23639586
- IL11: EXP from CTD PMID:11421492
- IL12B: EXP from CTD PMID:36520315
- IL17A: EXP from CTD PMID:19633216
- IL18: EXP from CTD PMID:19164858
- IL1A: EXP from CTD PMID:8218930
- IL1B: EXP from CTD PMID:19164858; ISO PMID:23102243 | treatment, ISO PMID:29091898; ISO PMID:29278859; ISO PMID:31077717; 1 more
- IL1R2: EXP from CTD PMID:17984051
- IL22: EXP from CTD PMID:15122762
- IL4: EXP from CTD PMID:21094227
- IL6: EXP from CTD PMID:15763341 | treatment, ISO PMID:29091898; ISO PMID:30926569
- IMMT: EXP from CTD PMID:25231249
- IRAK1: EXP from CTD PMID:25231249
- ITPR1: EXP from CTD PMID:25226513
- JUND: EXP from CTD PMID:30515189
- KEAP1: ISO PMID:18417483
- KITLG: ISO from CTD PMID:12594235
- KNG1: EXP from CTD PMID:20362651
- KRT18: EXP from CTD PMID:19783637; ISO PMID:17340120
- KRT8: EXP from CTD PMID:25231249
- LAP3: EXP from CTD PMID:25231249
- LBP: EXP from CTD PMID:25226513
- LCAT: ISO PMID:28959666
- LCN2: EXP from CTD PMID:20362651
- LDLR: EXP from CTD PMID:36108984
- LGALS3: EXP from CTD PMID:22461450
- LIPC (lipase C, hepatic type): ISO PMID:28959666
- LPL: treatment, ISO PMID:27071702
- LRAT: EXP from CTD PMID:25226513
- LTB4R: ISO from CTD PMID:28487374
- LTF: EXP from CTD PMID:16141546
- MALAT1: EXP from CTD PMID:30515189
- MAP1LC3B: EXP from CTD PMID:25226513
- MAP3K5: EXP from CTD PMID:18700144
- MAT1A: EXP from CTD PMID:25231249
- MCCC1: EXP from CTD PMID:25231249
- MDH1: EXP from CTD PMID:16099942
- ME1: EXP from CTD PMID:25231249
- MED1: EXP from CTD PMID:16109766
- MIR1-1: EXP from CTD PMID:30125006
- MIR100: EXP from CTD PMID:28545106
- MIR103A1: ISO from CTD PMID:22363424
- MIR106B: IDA PMID:29554950; IEP PMID:29554950
- MIR107: EXP from CTD PMID:25359176
- MIR10A: EXP from CTD PMID:22363424
- MIR10B: EXP from CTD PMID:22363424
- MIR122: EXP from CTD PMID:22045675
- MIR1246: EXP from CTD PMID:28545106
- MIR1247: EXP from CTD PMID:28545106
- MIR1249: EXP from CTD PMID:28545106
- MIR125B1: EXP from CTD PMID:28545106
- MIR125B2: EXP from CTD PMID:28545106
- MIR1260A: EXP from CTD PMID:28545106
- MIR1260B: EXP from CTD PMID:28545106
- MIR1273H: EXP from CTD PMID:28545106
- MIR1285-1: EXP from CTD PMID:28545106
- MIR1290: EXP from CTD PMID:28545106
- MIR1291: EXP from CTD PMID:28545106
- MIR1303 (microRNA 1303): EXP from CTD PMID:28545106
- MIR1304: EXP from CTD PMID:28545106
- MIR1306: EXP from CTD PMID:28545106
- MIR1307: EXP from CTD PMID:28545106
- MIR130A: EXP from CTD PMID:25359176
- MIR130B: EXP from CTD PMID:28545106
- MIR132: EXP from CTD PMID:22363424
- MIR1343: EXP from CTD PMID:28545106
- MIR141 (microRNA 141): EXP from CTD PMID:22363424
- MIR142: EXP from CTD PMID:28545106
- MIR143: EXP from CTD PMID:30125006
- MIR1468: EXP from CTD PMID:28545106
- MIR148A: EXP from CTD PMID:25359176
- MIR149: EXP from CTD PMID:22363424
- MIR150: EXP from CTD PMID:28545106
- MIR151B: EXP from CTD PMID:28545106
- MIR152: EXP from CTD PMID:28545106
- MIR155: ISO PMID:26867493; ISO PMID:29420849 | treatment, ISO PMID:27673475
- MIR17: EXP from CTD PMID:28545106
- MIR181C: EXP from CTD PMID:22363424
- MIR188: EXP from CTD PMID:28545106
- MIR18A: EXP from CTD PMID:28545106
- MIR191: EXP from CTD PMID:28545106
- MIR192 (microRNA 192): EXP from CTD PMID:22045675
- MIR193A: EXP from CTD PMID:28545106
- MIR193B: EXP from CTD PMID:28545106
- MIR194-1: EXP from CTD PMID:28844483
- MIR19A: EXP from CTD PMID:22363424
- MIR200C: EXP from CTD PMID:22363424
- MIR203B: ISO from CTD PMID:32659284
- MIR21: EXP from CTD PMID:28545106
- MIR210: EXP from CTD PMID:28545106
- MIR217: EXP from CTD PMID:22363424
- MIR218-1: EXP from CTD PMID:22363424
- MIR22: EXP from CTD PMID:25359176
- MIR221: EXP from CTD PMID:28545106
- MIR222 (microRNA 222): EXP from CTD PMID:28545106
- MIR223: ISO PMID:28646120
- MIR23A: EXP from CTD PMID:28545106
- MIR23B: EXP from CTD PMID:28545106
- MIR27B: EXP from CTD PMID:25359176
- MIR29B2: EXP from CTD PMID:22363424
- MIR29C: EXP from CTD PMID:28545106
- MIR301A: EXP from CTD PMID:28545106
- MIR30A (microRNA 30a): EXP from CTD PMID:22363424
- MIR30B: EXP from CTD PMID:28545106
- MIR30C1: ISO from CTD PMID:22363424
- MIR320A: EXP from CTD PMID:28545106
- MIR328: EXP from CTD PMID:28545106
- MIR335: EXP from CTD PMID:28545106
- MIR337: EXP from CTD PMID:22363424
- MIR338: EXP from CTD PMID:28545106
- MIR33B: EXP from CTD PMID:28545106
- MIR342: EXP from CTD PMID:28545106
- MIR345: EXP from CTD PMID:28545106
- MIR34A: EXP from CTD PMID:28545106
- MIR34C: EXP from CTD PMID:22363424
- MIR3591: EXP from CTD PMID:28545106
- MIR361: EXP from CTD PMID:28545106
- MIR3615: EXP from CTD PMID:28545106
- MIR362: EXP from CTD PMID:28545106
- MIR367 (microRNA 367): EXP from CTD PMID:22363424
- MIR378A: EXP from CTD PMID:28545106
- MIR378C: EXP from CTD PMID:28545106
- MIR378I: EXP from CTD PMID:28545106
- MIR410: EXP from CTD PMID:22363424
- MIR421: EXP from CTD PMID:28545106
- MIR423: EXP from CTD PMID:28545106
- MIR4433B (microRNA 4433b): EXP from CTD PMID:28545106
- MIR4448: EXP from CTD PMID:28545106
- MIR4492: EXP from CTD PMID:28545106
- MIR4507: EXP from CTD PMID:28545106
- MIR4516: EXP from CTD PMID:28545106
- MIR452: EXP from CTD PMID:28545106
- MIR455: EXP from CTD PMID:28545106
- MIR483: EXP from CTD PMID:28545106
- MIR484: EXP from CTD PMID:28545106
- MIR497 (microRNA 497): EXP from CTD PMID:28545106
- MIR499A: EXP from CTD PMID:28545106
- MIR503: EXP from CTD PMID:22363424
- MIR505: EXP from CTD PMID:28545106
- MIR5196: EXP from CTD PMID:28545106
- MIR532: EXP from CTD PMID:28545106
- MIR5588: EXP from CTD PMID:28545106
- MIR574: EXP from CTD PMID:28545106
- MIR589: EXP from CTD PMID:28545106
- MIR592: EXP from CTD PMID:22363424
- MIR625: EXP from CTD PMID:28545106
- MIR627: EXP from CTD PMID:28545106
- MIR629: EXP from CTD PMID:28545106
- MIR651: EXP from CTD PMID:28545106
- MIR660: EXP from CTD PMID:28545106
- MIR6741: EXP from CTD PMID:28545106
- MIR6815 (microRNA 6815): EXP from CTD PMID:28545106
- MIR6852: EXP from CTD PMID:28545106
- MIR744: EXP from CTD PMID:22363424
- MIR764: EXP from CTD PMID:22363424
- MIR766: EXP from CTD PMID:28545106
- MIR7704: EXP from CTD PMID:28545106
- MIR7977: EXP from CTD PMID:28545106
- MIR877 (microRNA 877): EXP from CTD PMID:27713024
- MIR885: EXP from CTD PMID:28545106
- MIR93: EXP from CTD PMID:28545106
- MIR99A: EXP from CTD PMID:28545106
- MIRLET7B: EXP from CTD PMID:28545106
- MIRLET7C: EXP from CTD PMID:28545106
- MIRLET7D: EXP from CTD PMID:28545106
- MIRLET7G: EXP from CTD PMID:28545106
- MIRLET7I: EXP from CTD PMID:28545106
- MMP2: EXP from CTD PMID:15763341
- MMP9: EXP from CTD PMID:22507835
- MST1: EXP from CTD PMID:25231249
- MST1R (macrophage stimulating 1 receptor): EXP from CTD PMID:22575169
- MT-ND6: ISO PMID:20130021
- MTHFR: EXP from CTD PMID:18551038 | treatment, IAGP PMID:30545275
- MTPN: EXP from CTD PMID:25231249
- MYD88: ameliorates, ISO PMID:17615358
- NAT2: EXP from CTD PMID:11915035 | treatment, IAGP PMID:18023090
- NDUFS3: EXP from CTD PMID:25231249
- NFATC4: EXP from CTD PMID:34192554
- NFE2L2: EXP from CTD PMID:22491424; ISO PMID:18417483 | treatment, ISO PMID:29091898; ISO PMID:31889292; ISO PMID:31927046; 2 more
- NFKB1: susceptibility, IAGP PMID:31490979 | treatment, ISO PMID:29091898
- NFXL1 (nuclear transcription factor, X-box binding like 1): EXP from CTD PMID:26881866
- NME2: EXP from CTD PMID:25231249
- NOTCH1: EXP from CTD PMID:30394310
- NOX4 (NADPH oxidase 4): EXP from CTD PMID:25226513
- NQO1: treatment, ISO PMID:28472605; ISO PMID:28522909; ISO PMID:29091898
- NR0B2: EXP from CTD PMID:29943110
- NR1D1: treatment, ISO PMID:24497272
- NR1H3: EXP from CTD PMID:17256725
- NR1H4: EXP from CTD PMID:12875239; ISO PMID:28827769 | severity, ISO PMID:22711662; ISO PMID:30068870 | treatment, ISO PMID:20573685; ISO PMID:29091898
- NR1I2: EXP from CTD PMID:19797606 | susceptibility, IAGP PMID:31490979
- NR1I3: EXP from CTD PMID:14742670
- NR2F2: EXP from CTD PMID:25231249
- NR5A2: EXP from CTD PMID:29515023
- NREP (neuronal regeneration related protein): EXP from CTD PMID:25226513
- NTN1: EXP from CTD PMID:35292334
- NUS1: EXP from CTD PMID:33812996
- OCIAD1: EXP from CTD PMID:25231249
- OGDH: EXP from CTD PMID:25231249
- OR51E2: ISO from CTD PMID:25226513
- P4HB: EXP from CTD PMID:25231249
- PAH: EXP from CTD PMID:25231249
- PAN2: EXP from CTD PMID:26881866
- PANX1: EXP from CTD PMID:29246445
- PARK7: EXP from CTD PMID:25231249
- PC: EXP from CTD PMID:25231249
- PCOLCE: EXP from CTD PMID:25226513
- PCYT1A: EXP from CTD PMID:25226513
- PDK4: EXP from CTD PMID:21182459
- PDLIM5: EXP from CTD PMID:25231249
- PEX11A: EXP from CTD PMID:25226513
- PGM1: EXP from CTD PMID:25231249
- PLAT: EXP from CTD PMID:22507835
- PLG: EXP from CTD PMID:22507835
- PLS3: EXP from CTD PMID:25231249
- PNP: EXP from CTD PMID:16099942
- PNRC1: EXP from CTD PMID:25231249
- POLG: EXP from CTD PMID:18208989 | susceptibility, IAGP PMID:25065347
- POLR2G: EXP from CTD PMID:25231249
- PON1: EXP from CTD PMID:16099942
- PPARA: EXP from CTD PMID:24385052; ISO PMID:21262334
- PPARG (peroxisome proliferator activated receptor gamma): ISO PMID:26599535
- PPTC7: EXP from CTD PMID:25226513
- PRKAA1: treatment, ISO PMID:29091898
- PRKCD: EXP from CTD PMID:30393195
- PRKDC: EXP from CTD PMID:21224054
- PTF1A: EXP from CTD PMID:21182459
- PTGES2: EXP from CTD PMID:31444509
- PTGS2: EXP from CTD PMID:11743745 | treatment, ISO PMID:29091898
- PUM1: EXP from CTD PMID:25231249
- PYGL: EXP from CTD PMID:25231249; IEP PMID:25336395
- PZP: EXP from CTD PMID:16099942
- RASA1: EXP from CTD PMID:25231249
- RBP1: EXP from CTD PMID:16099942
- RDH13: EXP from CTD PMID:27865848
- REEP5: EXP from CTD PMID:26881866
- RGN: EXP from CTD PMID:25226513
- RIPK3: EXP from CTD PMID:26769846; ISO PMID:28205631
- S100A11: EXP from CTD PMID:25226513
- SCARB1: ISO PMID:28959666
- SELENBP1: EXP from CTD PMID:20623750
- SEMA3A: EXP from CTD PMID:33290778
- SEMA4A: EXP from CTD PMID:33290778
- SENP2: EXP from CTD PMID:29535048
- SERPINA1: ISO PMID:11140575 | susceptibility, IAGP PMID:20170533
- SERPINA6: EXP from CTD PMID:25226513
- SERPINE1: treatment, IAGP PMID:23183238
- SERPING1: EXP from CTD PMID:25226513
- SESN2: EXP from CTD PMID:28209544
- SGF29: EXP from CTD PMID:25226513
- SHC1 (SHC adaptor protein 1): EXP from CTD PMID:25231249
- SLC10A1: ISO PMID:28827769
- SLC10A7: EXP from CTD PMID:26881866
- SLC13A4 (solute carrier family 13 member 4): EXP from CTD PMID:25226513
- SLC22A8: EXP from CTD PMID:25226513
- SLC25A29: EXP from CTD PMID:25226513
- SLC7A5: treatment, ISO PMID:9200186
- SLCO1B1: EXP from CTD PMID:32259555
- SLPI: EXP from CTD PMID:17984051
- SNX18 (sorting nexin 18): EXP from CTD PMID:17984051
- SOD1: EXP from CTD PMID:20623750
- SOD2: EXP from CTD PMID:25226513 | severity, ISO PMID:19647030 | susceptibility, IAGP PMID:20578157; ISO PMID:19332662 | treatment, IAGP PMID:27019981
- SOD3: EXP from CTD PMID:11529661
- SORD: EXP from CTD PMID:12763371
- SORL1: EXP from CTD PMID:26881866
- SPIN2A: EXP from CTD PMID:16099942
- SPP1: EXP from CTD PMID:20623750
- SRP72: EXP from CTD PMID:26881866
- STAT3: EXP from CTD PMID:38460807
- STAT4: ISO PMID:23876342 | severity, ISO PMID:24731448
- STING1: EXP from CTD PMID:36520315
- SULT1C3: EXP from CTD PMID:25226513
- SULT1E1: EXP from CTD PMID:25226513
- SULT2B1: EXP from CTD PMID:27052460
- SUOX: EXP from CTD PMID:25231249
- TAGLN2: EXP from CTD PMID:25226513
- TALDO1: EXP from CTD PMID:19436114
- TBXA2R: EXP from CTD PMID:22206755
- TCTN1: EXP from CTD PMID:17984051
- TF: EXP from CTD PMID:16099942
- TGFB1: treatment, ISO PMID:27516150
- TGFBR1 (transforming growth factor beta receptor 1): EXP from CTD PMID:28560358
- THBS1: EXP from CTD PMID:35357534
- THPO: EXP from CTD PMID:33122006
- TLR4 (toll like receptor 4): disease progression, ISO PMID:17504260
- TLR5: EXP from CTD PMID:30508503
- TLR9: severity, IEP PMID:26457748 | treatment, ISO PMID:19164858; ISO PMID:23509352
- TMED7: EXP from CTD PMID:26881866
- TMEM117: EXP from CTD PMID:26881866
- TMEM164: EXP from CTD PMID:25226513
- TMEM38B: EXP from CTD PMID:25226513
- TNF: EXP from CTD PMID:17709330; ISO PMID:11124822; ISO PMID:17070847 | severity, ISO PMID:10801288 | treatment, ISO PMID:10801287; ISO PMID:14686721; ISO PMID:15830285; 5 more
- TP53: ISO from CTD PMID:40480416
- TRAJ18: EXP from CTD PMID:36520315
- TRPM2: ISO PMID:24569808
- TTR: EXP from CTD PMID:16099942
- TUBA1A: EXP from CTD PMID:25231249
- TUBB4B: EXP from CTD PMID:25231249
- UBA5: EXP from CTD PMID:26881866
- UGT1A1 (UDP glucuronosyltransferase family 1 member A1): susceptibility, IAGP PMID:28900877
- UGT1A9: EXP from CTD PMID:20623750
- UNC93B1: EXP from CTD PMID:25226513
- USP5: EXP from CTD PMID:25231249
- VEGFA (vascular endothelial growth factor A): EXP from CTD PMID:25231249 | treatment, IDA PMID:17784864
- VIM: EXP from CTD PMID:25226513
- VWF: EXP from CTD PMID:28527913; ISO PMID:7531171
- WASL: EXP from CTD PMID:25226513
- XRCC1: susceptibility, ISO PMID:21737425
- XYLB: EXP from CTD PMID:25231249
- ZDHHC23: EXP from CTD PMID:25226513

Shown not to apply (2):
- GSTM1 : no association, IAGP PMID:24465778; IAGP PMID:24903797
- POLG : no association, IAGP PMID:30255931

Further genes annotated to more specific terms (2):
- LPAR1 (lysophosphatidic acid receptor 1)
- HMGCR (3-hydroxy-3-methylglutaryl-CoA reductase)

Disease: Chemical and Drug Induced Liver Injury
A spectrum of clinical liver diseases ranging from mild biochemical abnormalities to ACUTE LIVER FAILURE, caused by drugs, drug metabolites, herbal and dietary supplements and chemicals from the environment.
Identifier: DOID:9007383
Synonyms: Chemically Induced Liver Toxicity; Drug Induced Acute Liver Injury; Drug Induced Liver Disease; Drug Induced Liver Injury; hepatotoxicity; Toxic Hepatitis
Parent terms: is a Poisoning; is a Drug-Related Side Effects and Adverse Reactions; is a Liver Injury
Child terms with annotated genes: drug-induced hepatitis (5); Halothane Hepatitis (1)
